Phenotype: increased core body temperature
Species: Mus musculus
Database: Mouse Genome Informatics, Mammalian Phenotype annotations of single-gene genotypes
Description: increased degree of heat natural to the internal center of a living being
Identifier: MP:0011016
Parent terms: is a increased body temperature

Genes whose perturbation gives this phenotype (13):
- Lnpep (leucyl/cystinyl aminopeptidase): Lnpep<tm1Ske>/Lnpep<tm1Ske> PMID:25534853
- Sertad2 (SERTA domain containing 2): Sertad2<Gt(OST98734)Lex>/Sertad2<Gt(OST98734)Lex> PMID:23291629
- Tph2 (tryptophan hydroxylase 2): Tph2<tm1Dmkh>/Tph2<tm1Dmkh> PMID:20722968
- Acot13 (acyl-CoA thioesterase 13): Acot13<tm1Deco>/Acot13<tm1Deco> PMID:24072708
- Taar1 (trace amine-associated receptor 1): Taar1<tm1Mmil>/Taar1<tm1Mmil> PMID:22114263
- Bcat2 (branched chain aminotransferase 2, mitochondrial): Bcat2<tm1.2Clyn>/Bcat2<tm1.2Clyn> PMID:17767905
- Ptpn1 (protein tyrosine phosphatase, non-receptor type 1): Ptpn1<tm1Bbk>/Ptpn1<tm1Bbk> PMID:10891488
- Nr1d1 (nuclear receptor subfamily 1, group D, member 1): Nr1d1<tm1Ven>/Nr1d1<tm1Ven> PMID:24162845
- Ryr1 (ryanodine receptor 1, skeletal muscle): Ryr1<tm1.1Inp>/Ryr1<+> PMID:22139840; Ryr1<tm1.1Inp>/Ryr1<tm1.1Inp> PMID:22139840
- Sik3 (SIK family kinase 3): Sik3<tm1Htake>/Sik3<tm1Htake> PMID:22662228
- Agrp (agouti related neuropeptide): Agrp<tm1Mws>/Agrp<tm1Mws> PMID:16330327
- Appl1 (adaptor protein, phosphotyrosine interaction, PH domain and leucine zipper containing 1): Appl1<Gt(RRS819)Byg>/Appl1<Gt(RRS819)Byg> PMID:24813896
- Adipoq (adiponectin, C1Q and collagen domain containing): Adipoq<tm1Pesch>/Adipoq<tm1Pesch> PMID:24531262
